Transcription factor: ZNF19 (zinc finger protein 19)
Species: Homo sapiens
Database: DoRothEA, low-confidence levels D and E
Confidence scale: A (highest, curated) to E (lowest, predicted from motifs or co-expression)

Confidence E, positive mode of regulation (180):
ACBD6 AGBL3 AK9 ALKBH3 ANKAR ANKMY1 ATXN7L1 BBOF1 BBS4 C10orf88 C12orf76 C14orf93 C17orf75 C2orf81 C8orf44 CARF CCDC180 CCDC191 CCDC30 CCDC89 CDPF1 CEP162 CFAP44 CFAP57 CFAP65
CLBA1 CLHC1 CNTRL COQ6 COX11 CTPS2 DET1 DNAAF4 DNAH6 DNAI4 DNAI7 DNALI1 DRC3 DRC4 DUS4L DYNLRB2 DZANK1 EFCAB6 EFCAB7 EFHB EFHC1 ELAC1 ERCC6 EZH1 FAM111A
FAM218A FAM227B FAM47E FANK1 FAXDC2 FBXO15 FPGT GDAP1 GLB1L GTF2IRD2 HARS2 IFT172 IFT27 IFT46 IFT56 IFT70A IFT74 IFT81 IFT88 IQCC IQCK IRAK1BP1 ITFG2 KLHDC9 LCA5L
LEKR1 LETMD1 LIAS LRRC27 LRRC46 LRTOMT METTL25 METTL27 MIPOL1 MKS1 MLH3 MNS1 MOK MORN1 MTHFSD NBPF11 NDUFAF6 NHLRC4 NPHP1 NRDE2 NUDT13 OARD1 ODAD4 OSCP1 PHOSPHO2
PIGO POC5 POLI POLL PRR3 PTGR2 R3HCC1L RABL2A RABL2B RFX3 RIBC1 SAXO2 SAXO6 SCYL3 SETD4 SPACA9 SPAG8 SPATA7 SPEF2 STPG1 STX18 TAPBPL TCEANC TCTN1 TCTN2
TEX9 THAP6 THAP9 TIGD1 TMEM107 TMEM218 TMEM234 TMEM260 TMEM42 TMEM67 TRMT10B TTC12 TTC21A TTC23L TTC34 TTC8 VIPAS39 WDR31 WDR35 WDR54 WDR93 ZBED8 ZC2HC1A ZDHHC23 ZFP14
ZFP62 ZKSCAN3 ZKSCAN4 ZMYM6 ZNF133 ZNF18 ZNF214 ZNF3 ZNF311 ZNF33B ZNF396 ZNF418 ZNF497 ZNF500 ZNF572 ZNF594 ZNF599 ZNF606 ZNF627 ZNF662 ZNF665 ZNF7 ZNF75D ZNF763 ZNF790
ZNF839 ZNF875 ZSCAN2 ZSCAN26 ZSCAN9
